Organism: Homo sapiens
Source: Harmonizome dataset HMDB Metabolites of Enzymes
Set type: metabolite
Association: protein-metabolite associations by manual literature curation
Measurement: association by literature curation

Genes (39):
PIGA PIGH GLTP PIGG PIGS PIGW PIGF PLEKHA8 PIGP PIGQ PIGN PIGM PIGC CPTP B3GALT5 PIGL B3GNT5 CD1C PIGT PIGV PIGZ PIGO LBP CD1A GM2A
NPC2 PIGB GBGT1 GBA2 PLEKHA8P1 PIGK CD1D GLTPD2 GPAA1 PIGU PIGX PIGY CD1B CD1E

Gene list: Ganglioside GT3 (d18:1/22:1(13Z))
Link: http://www.hmdb.ca/metabolites/HMDB12075
